# Neointima Formation

Organism: Homo sapiens
Source: DisGeNET, all sources
Class: Pathologic Function

Score 0.3 or more (6):
AGT, ATP7A, KLF5, S1PR1, MMP2, MMP9

UMLS: C2936381
